# kyphoscoliosis

Organism: Mus musculus (genes given as human orthologs)
Source: Harmonizome dataset MPO Gene-Phenotype Associations
Set type: phenotype
Association: gene-phenotype associations from phenotyping studies of knockout mice
Measurement: association by various assays depending on phenotype

An abnormal curvature of the spine in both a coronal (lateral) and sagittal (back-to-front) plane. (Human Phenotype Ontology, HP_0002751)

Genes (19):
ACP2, CASR, CLCN3, COL12A1, COL1A1, CREB3L1, CRTAP, FGFR3, FLNB, GRM1, INHA, ITPK1, KY, LMNA, MGAT2, SMAD3, SYNE1, TRAF4, TRPS1

Link: http://www.informatics.jax.org/searches/Phat.cgi?id=MP:0000069
